Lypd1
Mus musculus, miEAA, miRTarBase mature

microRNAs (18):
- mmu-miR-6953-5p
- mmu-miR-1927
- mmu-miR-1960
- mmu-miR-486b-3p
- mmu-miR-5627-3p
- mmu-miR-6954-5p
- mmu-miR-152-3p
- mmu-miR-880-5p
- mmu-miR-411-5p
- mmu-miR-148b-3p
- mmu-miR-346-3p
- mmu-miR-148a-3p
- mmu-miR-201-5p
- mmu-miR-486a-3p
- mmu-miR-3076-5p
- mmu-miR-6996-5p
- mmu-miR-27a-5p
- mmu-miR-326-5p
